# mosaic variegated aneuploidy syndrome 4

Organism: Homo sapiens
Source: GenCC gene-disease validity submissions

Genes (1):
- CENATAC (centrosomal AT-AC splicing factor): limited (autosomal recessive, Ambry Genetics)

Identifier: MONDO:0859329
